# CCCUCGC

Organism: Homo sapiens
Source: miEAA, miRBase Seed family mature

microRNAs (1):
- hsa-miR-6803-3p
